Gene list: GOMF_FERRIC_IRON_BINDING
Species: Mus musculus
Database: MSigDB 2026.2.Mm, GO molecular function
Description: ferric iron binding
Exact source: GO:0008199

Members (16):
Ftdc1, Ftdc2, Rrm2, Th, Acp5, Fthl17b, Fthl17c, Trf, Ftmt, Miox, Fthl17e, Fxn, Fth1, Fthl17a, Fthl17f, Ftl1
